Organism: Homo sapiens
Source: Enrichr library PFOCR Pathways 2023
Set type: genes read from a pathway figure of a published paper
Resource: https://pfocr.wikipathways.org/

Genes (36):
- AGR2 (anterior gradient 2, protein disulphide isomerase family member)
- ALDH5A1 (aldehyde dehydrogenase 5 family member A1)
- ALDH7A1 (aldehyde dehydrogenase 7 family member A1)
- ANXA1 (annexin A1)
- ANXA2 (annexin A2)
- ARL2BP (ARF like GTPase 2 binding protein)
- CAPG (capping actin protein, gelsolin like)
- CHD3 (chromodomain helicase DNA binding protein 3)
- CRABP1 (cellular retinoic acid binding protein 1)
- CRABP2 (cellular retinoic acid binding protein 2)
- DAG1 (dystroglycan 1)
- ENO2 (enolase 2)
- EPHA2 (EPH receptor A2)
- FSCN1 (fascin actin-bundling protein 1)
- FTH1 (ferritin heavy chain 1)
- FTL (ferritin light chain)
- FTL1-PS2
- GINS1 (GINS complex subunit 1)
- H1-2 (H1.2 linker histone, cluster member)
- H2BC26 (H2B clustered histone 26)
- H2BU1-PS
- HMGCS1 (3-hydroxy-3-methylglutaryl-CoA synthase 1)
- KDELR1 (KDEL endoplasmic reticulum protein retention receptor 1)
- MCM4 (minichromosome maintenance complex component 4)
- PFKP (phosphofructokinase, platelet)
- PLEKHH2 (pleckstrin homology, MyTH4 and FERM domain containing H2)
- RAD51C (RAD51 paralog C)
- SLC11A2 (solute carrier family 11 member 2)
- SLC35A3 (solute carrier family 35 member A3)
- SLC39A11 (solute carrier family 39 member 11)
- STK39 (serine/threonine kinase 39)
- STX3 (syntaxin 3)
- SYTL2 (synaptotagmin like 2)
- UBC (ubiquitin C)
- VIL1 (villin 1)
- VILL (villin like)

Gene list: PMC7520270 F5
Study: PMC7520270
